microRNA set: response to gamma radiation (GO:0010332)
Species: Homo sapiens
Database: miEAA, GO Annotations indirect mature

microRNAs (392):
hsa-miR-126-5p, hsa-miR-6835-5p, hsa-miR-6766-5p, hsa-miR-6086, hsa-miR-561-3p, hsa-miR-605-5p, hsa-miR-624-3p, hsa-miR-125b-5p, hsa-miR-377-3p, hsa-miR-5580-3p, hsa-miR-19b-2-5p, hsa-miR-1-5p, hsa-miR-6129, hsa-miR-29a-3p, hsa-miR-3529-3p, hsa-miR-487a-3p, hsa-miR-663a, hsa-miR-4723-5p, hsa-miR-6083, hsa-miR-660-3p, hsa-miR-513c-5p, hsa-miR-5702, hsa-miR-638, hsa-miR-34b-5p, hsa-miR-1303,
hsa-miR-4289, hsa-miR-375-3p, hsa-miR-6127, hsa-miR-4781-3p, hsa-miR-1247-3p, hsa-miR-6760-5p, hsa-miR-23a-3p, hsa-miR-5680, hsa-miR-6846-5p, hsa-miR-4638-3p, hsa-miR-1305, hsa-miR-548au-3p, hsa-miR-451a, hsa-miR-19b-3p, hsa-miR-100-3p, hsa-miR-92a-3p, hsa-miR-3606-3p, hsa-miR-1270, hsa-miR-3159, hsa-miR-145-5p, hsa-miR-7109-5p, hsa-miR-513a-3p, hsa-miR-26a-5p, hsa-miR-125a-3p, hsa-miR-5703,
hsa-miR-30d-5p, hsa-miR-3689a-3p, hsa-miR-675-3p, hsa-miR-4295, hsa-miR-92a-2-5p, hsa-miR-324-5p, hsa-miR-4668-5p, hsa-miR-505-5p, hsa-miR-28-5p, hsa-miR-3157-5p, hsa-miR-3924, hsa-miR-130a-3p, hsa-miR-525-5p, hsa-miR-30b-5p, hsa-miR-2110, hsa-let-7e-5p, hsa-miR-30b-3p, hsa-miR-6779-5p, hsa-miR-373-3p, hsa-miR-8085, hsa-miR-320a-3p, hsa-miR-212-3p, hsa-miR-1264, hsa-miR-574-5p, hsa-miR-622,
hsa-miR-1233-3p, hsa-miR-4662b, hsa-miR-608, hsa-miR-8074, hsa-miR-1249-5p, hsa-miR-627-3p, hsa-miR-612, hsa-miR-186-5p, hsa-miR-3149, hsa-miR-548e-3p, hsa-miR-4665-5p, hsa-miR-759, hsa-miR-331-3p, hsa-miR-4306, hsa-miR-10b-5p, hsa-miR-15a-5p, hsa-miR-26a-1-3p, hsa-miR-548z, hsa-miR-1238-5p, hsa-miR-4698, hsa-miR-485-5p, hsa-miR-19b-1-5p, hsa-miR-214-3p, hsa-miR-6780b-5p, hsa-miR-466,
hsa-miR-5587-3p, hsa-miR-4488, hsa-miR-6825-5p, hsa-miR-1233-5p, hsa-miR-34c-3p, hsa-miR-6880-5p, hsa-miR-548ac, hsa-miR-4276, hsa-miR-4438, hsa-miR-7-5p, hsa-miR-4271, hsa-miR-300, hsa-miR-135b-5p, hsa-miR-589-3p, hsa-miR-19a-3p, hsa-miR-3689b-3p, hsa-miR-214-5p, hsa-miR-381-3p, hsa-miR-4677-3p, hsa-miR-28-3p, hsa-miR-4451, hsa-miR-524-5p, hsa-miR-185-5p, hsa-miR-4491, hsa-miR-493-5p,
hsa-miR-148b-3p, hsa-miR-1909-3p, hsa-miR-4437, hsa-miR-3942-3p, hsa-let-7i-5p, hsa-miR-129-1-3p, hsa-miR-6785-5p, hsa-miR-4797-5p, hsa-miR-455-3p, hsa-miR-4697-5p, hsa-miR-7111-5p, hsa-miR-4657, hsa-miR-511-3p, hsa-miR-607, hsa-miR-194-3p, hsa-miR-4434, hsa-let-7f-5p, hsa-miR-4651, hsa-miR-937-5p, hsa-miR-34c-5p, hsa-miR-125a-5p, hsa-miR-4728-5p, hsa-miR-137-3p, hsa-miR-184, hsa-miR-298,
hsa-miR-940, hsa-miR-8071, hsa-miR-519b-3p, hsa-miR-5693, hsa-let-7g-5p, hsa-miR-335-5p, hsa-miR-6780a-5p, hsa-miR-505-3p, hsa-miR-6833-5p, hsa-miR-1285-3p, hsa-miR-15b-5p, hsa-miR-4650-5p, hsa-miR-512-5p, hsa-miR-6838-5p, hsa-miR-98-5p, hsa-miR-429, hsa-miR-29b-3p, hsa-miR-34a-5p, hsa-miR-195-5p, hsa-miR-6765-5p, hsa-miR-125b-1-3p, hsa-miR-1304-5p, hsa-miR-628-3p, hsa-miR-154-3p, hsa-let-7c-5p,
hsa-miR-155-5p, hsa-miR-30a-3p, hsa-miR-16-2-3p, hsa-miR-548bb-3p, hsa-miR-548d-3p, hsa-miR-1277-5p, hsa-miR-3714, hsa-miR-371a-3p, hsa-miR-6511a-5p, hsa-miR-128-3p, hsa-miR-3177-5p, hsa-let-7b-5p, hsa-miR-30d-3p, hsa-miR-34a-3p, hsa-miR-7106-5p, hsa-miR-150-5p, hsa-miR-18a-5p, hsa-miR-1827, hsa-miR-6797-5p, hsa-miR-4286, hsa-miR-345-3p, hsa-miR-6752-5p, hsa-miR-1225-3p, hsa-miR-4652-5p, hsa-miR-520d-5p,
hsa-miR-18a-3p, hsa-miR-129-5p, hsa-miR-25-5p, hsa-miR-5196-3p, hsa-miR-652-3p, hsa-miR-1910-3p, hsa-miR-889-5p, hsa-miR-451b, hsa-miR-3180-5p, hsa-miR-4699-3p, hsa-miR-548h-3p, hsa-miR-324-3p, hsa-miR-129-2-3p, hsa-miR-3190-3p, hsa-miR-5698, hsa-miR-6842-5p, hsa-miR-518c-3p, hsa-miR-8063, hsa-miR-30a-5p, hsa-miR-195-3p, hsa-miR-27a-3p, hsa-miR-34b-3p, hsa-miR-5010-5p, hsa-miR-4316, hsa-miR-4432,
hsa-miR-1228-3p, hsa-miR-30e-3p, hsa-miR-618, hsa-miR-491-5p, hsa-miR-4762-5p, hsa-miR-20a-5p, hsa-miR-504-5p, hsa-miR-92a-1-5p, hsa-miR-7150, hsa-miR-769-5p, hsa-miR-1296-3p, hsa-miR-3165, hsa-miR-548e-5p, hsa-miR-4255, hsa-miR-6133, hsa-miR-548f-3p, hsa-miR-423-5p, hsa-miR-5582-3p, hsa-miR-6778-5p, hsa-miR-196a-5p, hsa-miR-4725-3p, hsa-miR-4763-3p, hsa-miR-513b-3p, hsa-miR-6870-5p, hsa-miR-297,
hsa-miR-6882-5p, hsa-miR-93-5p, hsa-miR-151a-5p, hsa-miR-320b, hsa-miR-106b-5p, hsa-miR-193b-3p, hsa-miR-3690, hsa-miR-17-5p, hsa-miR-5009-3p, hsa-miR-30e-5p, hsa-miR-3919, hsa-miR-16-5p, hsa-miR-5193, hsa-miR-190a-3p, hsa-miR-4696, hsa-miR-4510, hsa-miR-221-3p, hsa-miR-6749-3p, hsa-miR-4259, hsa-miR-302a-5p, hsa-miR-149-3p, hsa-miR-6507-3p, hsa-miR-3141, hsa-miR-4758-5p, hsa-miR-494-3p,
hsa-miR-301b-3p, hsa-miR-4670-3p, hsa-miR-155-3p, hsa-miR-3529-5p, hsa-miR-6832-5p, hsa-miR-222-3p, hsa-miR-1298-5p, hsa-miR-5192, hsa-miR-25-3p, hsa-miR-7151-3p, hsa-miR-5197-5p, hsa-miR-6751-5p, hsa-miR-6848-5p, hsa-miR-3065-5p, hsa-miR-567, hsa-miR-520a-5p, hsa-miR-548a-3p, hsa-miR-4426, hsa-miR-6883-5p, hsa-miR-106a-5p, hsa-miR-548ar-3p, hsa-miR-497-5p, hsa-miR-1273h-5p, hsa-miR-4516, hsa-miR-1248,
hsa-miR-4674, hsa-miR-3613-5p, hsa-miR-135a-5p, hsa-miR-5003-5p, hsa-miR-571, hsa-miR-3133, hsa-miR-6756-5p, hsa-miR-377-5p, hsa-miR-6867-5p, hsa-miR-148a-3p, hsa-miR-26b-5p, hsa-miR-196b-5p, hsa-miR-454-3p, hsa-miR-516a-5p, hsa-miR-6799-5p, hsa-miR-92b-3p, hsa-miR-3620-3p, hsa-miR-378a-3p, hsa-miR-1275, hsa-miR-3666, hsa-let-7d-5p, hsa-miR-599, hsa-miR-513c-3p, hsa-miR-4531, hsa-miR-2113,
hsa-miR-223-5p, hsa-miR-5011-5p, hsa-miR-449a, hsa-miR-6731-5p, hsa-miR-519c-3p, hsa-miR-1972, hsa-miR-4647, hsa-miR-4693-3p, hsa-miR-33b-5p, hsa-miR-3192-5p, hsa-miR-5100, hsa-miR-487b-3p, hsa-miR-299-3p, hsa-miR-4658, hsa-miR-4525, hsa-miR-4709-5p, hsa-miR-124-5p, hsa-miR-130b-3p, hsa-miR-9-5p, hsa-miR-2682-5p, hsa-miR-424-5p, hsa-miR-223-3p, hsa-miR-6722-3p, hsa-miR-582-5p, hsa-miR-6790-5p,
hsa-miR-4795-5p, hsa-miR-330-3p, hsa-miR-4697-3p, hsa-miR-655-5p, hsa-miR-4736, hsa-miR-4650-3p, hsa-miR-548az-3p, hsa-miR-30c-5p, hsa-miR-514b-5p, hsa-miR-301a-3p, hsa-miR-6803-5p, hsa-miR-1207-5p, hsa-miR-4644, hsa-miR-556-3p, hsa-miR-24-3p, hsa-miR-3659, hsa-miR-449c-5p, hsa-miR-21-5p, hsa-miR-1294, hsa-let-7a-5p, hsa-miR-4691-3p, hsa-miR-132-3p, hsa-miR-6870-3p, hsa-miR-150-3p, hsa-miR-7110-5p,
hsa-miR-1237-5p, hsa-miR-3689c, hsa-miR-744-5p, hsa-miR-379-5p, hsa-miR-625-5p, hsa-miR-519a-3p, hsa-miR-323a-3p, hsa-miR-101-3p, hsa-miR-6130, hsa-miR-148a-5p, hsa-miR-620, hsa-miR-33a-5p, hsa-miR-200a-3p, hsa-miR-4682, hsa-miR-152-3p, hsa-miR-486-3p, hsa-miR-586
